# sno(s)RNA transcription

Organism: Saccharomyces cerevisiae S288C
Source: Gene Ontology annotations
Aspect: biological process
Evidence codes: IMP mutant phenotype

The synthesis of snoRNA class RNA (also referred to as sRNA in Archaea) from a DNA template.

Genes annotated directly (9):
- BUR2 (Bur2p): involved in, IMP PMID:23109428
- CTR9 (Ctr9p): involved in, IMP PMID:23109428
- LEO1 (Paf1-complex subunit LEO1): involved in, IMP PMID:23109428
- PAF1 (Paf1p): involved in, IMP PMID:23109428
- RAD6 (E2 ubiquitin-conjugating protein RAD6): involved in, IMP PMID:23109428
- RTF1 (RNA polymerase-associated protein): involved in, IMP PMID:23109428
- SET2 (histone methyltransferase SET2): involved in, IMP PMID:23109428
- SSU72 (RNA polymerase II subunit A C-terminal domain phosphatase): involved in, IMP PMID:12660165
- SUP45 (translation termination factor eRF1): involved in, IMP PMID:23109428

Further genes annotated to more specific terms (1):
TBF1

Identifier: GO:0009302
Parent terms: is a DNA-templated transcription; is a sno(s)RNA metabolic process
Child terms with annotated genes: snoRNA transcription by RNA polymerase II (4)
